# ovarian epithelial cell

Organism: Homo sapiens
Source: Harmonizome dataset TISSUES Text-mining Tissue Protein Expression Evidence Scores
Set type: tissue
Association: protein-tissue associations from automated text-mining of biomedical literature
Measurement: association by text-mining

Genes (128):
- DIRAS3 (DIRAS family GTPase 3)
- BRCA1 (BRCA1 DNA repair associated)
- TCEA3 (transcription elongation factor A3)
- MYNN (myoneurin)
- DNAJC15 (DnaJ heat shock protein family (Hsp40) member C15)
- TCEAL7 (transcription elongation factor A like 7)
- USP44 (ubiquitin specific peptidase 44)
- FILIP1L (filamin A interacting protein 1 like)
- LSM14A (LSM14A mRNA processing body assembly factor)
- TERT (telomerase reverse transcriptase)
- GPR45 (G protein-coupled receptor 45)
- PLAAT3 (phospholipase A and acyltransferase 3)
- SKIL (SKI like proto-oncogene)
- CRISP3 (cysteine rich secretory protein 3)
- TP53 (tumor protein p53)
- HIPK3 (homeodomain interacting protein kinase 3)
- KLF8 (KLF transcription factor 8)
- IPO7 (importin 7)
- OPCML (opioid binding protein/cell adhesion molecule like)
- BRCA2 (BRCA2 DNA repair associated)
- FAF1 (Fas associated factor 1)
- ANGPTL2 (angiopoietin like 2)
- E2F4 (E2F transcription factor 4)
- PDCD10 (programmed cell death 10)
- RAD17 (RAD17 checkpoint clamp loader component)
- EHD1 (EH domain containing 1)
- CCL25 (C-C motif chemokine ligand 25)
- DYRK1B (dual specificity tyrosine phosphorylation regulated kinase 1B)
- ZNF217 (zinc finger protein 217)
- BST1 (bone marrow stromal cell antigen 1)
- NTM (neurotrimin)
- CLDN3 (claudin 3)
- SWAP70 (switching B cell complex subunit SWAP70)
- MIRLET7C (microRNA let-7c)
- ESRRG (estrogen related receptor gamma)
- GAL3ST1 (galactose-3-O-sulfotransferase 1)
- BACH2 (BACH transcriptional regulator 2)
- TLN1 (talin 1)
- RBP1 (retinol binding protein 1)
- CLDN4 (claudin 4)
- ESRRB (estrogen related receptor beta)
- CDKN1A (cyclin dependent kinase inhibitor 1A)
- E2F5 (E2F transcription factor 5)
- KLK5 (kallikrein related peptidase 5)
- STYK1 (STY kinase 1)
- CDK2 (cyclin dependent kinase 2)
- ERBB2 (erb-b2 receptor tyrosine kinase 2)
- TWNK (twinkle mtDNA helicase)
- CRABP1 (cellular retinoic acid binding protein 1)
- OSMR (oncostatin M receptor)
- TNFSF10 (TNF superfamily member 10)
- IL24 (interleukin 24)
- BCAM (basal cell adhesion molecule (Lutheran blood group))
- PRSS8 (serine protease 8)
- TCEA1 (transcription elongation factor A1)
- BARD1 (BRCA1 associated RING domain 1)
- DDIT4 (DNA damage inducible transcript 4)
- TSC22D3 (TSC22 domain family member 3)
- MMP2 (matrix metallopeptidase 2)
- SPRY2 (sprouty RTK signaling antagonist 2)
- TGFB1 (transforming growth factor beta 1)
- CASP4 (caspase 4)
- HMGA2 (high mobility group AT-hook 2)
- DAB2 (DAB adaptor protein 2)
- TPT1 (tumor protein, translationally-controlled 1)
- FADD (Fas associated via death domain)
- MT3 (metallothionein 3)
- CARD17P (caspase recruitment domain family member 17, pseudogene)
- DACH1 (dachshund family transcription factor 1)
- PLD1 (phospholipase D1)
- HRAS (HRas proto-oncogene, GTPase)
- AMHR2 (anti-Mullerian hormone receptor type 2)
- LPAR2 (lysophosphatidic acid receptor 2)
- CASP8 (caspase 8)
- CASP10 (caspase 10)
- E2F1 (E2F transcription factor 1)
- HDAC11 (histone deacetylase 11)
- KLK6 (kallikrein related peptidase 6)
- ESRRA (estrogen related receptor alpha)
- E2F3 (E2F transcription factor 3)
- TFE3 (transcription factor binding to IGHM enhancer 3)
- ESR1 (estrogen receptor 1)
- CRABP2 (cellular retinoic acid binding protein 2)
- IGFBP4 (insulin like growth factor binding protein 4)
- KLK7 (kallikrein related peptidase 7)
- TFG (trafficking from ER to golgi regulator)
- KRT4 (keratin 4)
- EGFR (epidermal growth factor receptor)
- MSMB (microseminoprotein beta)
- PTPN6 (protein tyrosine phosphatase non-receptor type 6)
- AKT1 (AKT serine/threonine kinase 1)
- RNASEL (ribonuclease L)
- SCG5 (secretogranin V)
- IL18 (interleukin 18)
- TST (thiosulfate sulfurtransferase)
- HEY1 (hes related family bHLH transcription factor with YRPW motif 1)
- ALCAM (activated leukocyte cell adhesion molecule)
- FSHR (follicle stimulating hormone receptor)
- PTK2B (protein tyrosine kinase 2 beta)
- MAP2K4 (mitogen-activated protein kinase kinase 4)
- SFRP2 (secreted frizzled related protein 2)
- ATF2 (activating transcription factor 2)
- SPRY1 (sprouty RTK signaling antagonist 1)
- KLK4 (kallikrein related peptidase 4)
- PTBP1 (polypyrimidine tract binding protein 1)
- SMAD4 (SMAD family member 4)
- ANGPTL4 (angiopoietin like 4)
- LIFR (LIF receptor subunit alpha)
- MMP7 (matrix metallopeptidase 7)
- XIAP (X-linked inhibitor of apoptosis)
- GP2 (glycoprotein 2)
- LRPAP1 (LDL receptor related protein associated protein 1)
- NANOG (Nanog homeobox)
- TRAF3 (TNF receptor associated factor 3)
- HNF4A (hepatocyte nuclear factor 4 alpha)
- COL7A1 (collagen type VII alpha 1 chain)
- ZHX2 (zinc fingers and homeoboxes 2)
- BCL2L1 (BCL2 like 1)
- KAT2B (lysine acetyltransferase 2B)
- PAPPA (pappalysin 1)
- YBX1 (Y-box binding protein 1)
- CCN2 (cellular communication network factor 2)
- DLX5 (distal-less homeobox 5)
- PTAFR (platelet activating factor receptor)
- KRT7 (keratin 7)
- ESR2 (estrogen receptor 2)
- PTS (6-pyruvoyltetrahydropterin synthase)
- CASP3 (caspase 3)
